Jarid2
Mus musculus, miEAA, NPInter mature

microRNAs (40):
mmu-miR-139-3p, mmu-miR-467h, mmu-miR-466k, mmu-miR-188-3p, mmu-miR-680, mmu-miR-466d-3p, mmu-miR-31-3p, mmu-miR-669l-5p, mmu-miR-708-3p, mmu-miR-410-3p, mmu-miR-1903, mmu-miR-207, mmu-miR-468-3p, mmu-miR-743b-3p, mmu-miR-216a-5p, mmu-miR-130a-3p, mmu-miR-7670-3p, mmu-miR-26b-3p, mmu-miR-375-3p, mmu-miR-6341, mmu-miR-301a-3p, mmu-miR-211-5p, mmu-miR-28a-3p, mmu-miR-22-3p, mmu-miR-374b-3p,
mmu-miR-134-5p, mmu-miR-6389, mmu-miR-669a-5p, mmu-miR-19a-3p, mmu-miR-743a-3p, mmu-miR-467b-3p, mmu-miR-7061-3p, mmu-miR-130b-3p, mmu-miR-204-5p, mmu-miR-19b-3p, mmu-miR-301b-3p, mmu-miR-721, mmu-miR-1896, mmu-miR-130c, mmu-miR-467e-3p
